PMC4454399-cas0105-1384-sd1.pdf-68-STK10 STK10
Homo sapiens, Enrichr library Rummagene kinases

Study: PMC4454399
Set type: gene sets mined from supplementary tables of open-access papers
Resource: https://rummagene.com/

Genes (38):
STX12 STX8 SUCLA2 TAAR2 SVEP1 STUB1 STX4 SUB1 STOML3 STX7 SYNE1 STXBP2 SYNGR2 SZT2 SVIP STK24 SYNGR1 STXBP1 STK11 STXBP3 STX6 SYNJ1 SUSD2 STK16 SYT9
STXBP4 STRIP1 STOML2 STRAP STMN1 SYT1 STX11 STX2 SYPL1 SURF4 STX3 STOM SUCNR1
